Compound: THEAFLAVIN
Species: Homo sapiens
Database: Probes & Drugs

Targets (20):
- GALK1 (galactokinase 1): biochemical pActivity 5.28
- USP2 (ubiquitin specific peptidase 2): biochemical pActivity 4.6
- KMT2A (lysine methyltransferase 2A): biochemical pActivity 4.75
- ISPE: biochemical pActivity 4.97
- TDP1 (tyrosyl-DNA phosphodiesterase 1): biochemical pActivity 6.45
- RECQL (RecQ like helicase): biochemical pActivity 5.5
- HSD17B10 (hydroxysteroid 17-beta dehydrogenase 10): biochemical pActivity 5.1
- CYP3A4 (cytochrome P450 family 3 subfamily A member 4): biochemical pActivity 4.8
- CASP1 (caspase 1): biochemical pActivity 4.5
- HPGD (15-hydroxyprostaglandin dehydrogenase): biochemical pActivity 4.9
- REP: biochemical pActivity 4.25
- FFP: biochemical pActivity 5.15
- APEX1 (apurinic/apyrimidinic endodeoxyribonuclease 1): biochemical pActivity 5.6
- MEN1 (menin 1): biochemical pActivity 4.75
- THRB (thyroid hormone receptor beta): biochemical pActivity 4.55
- BLM (BLM RecQ like helicase): biochemical pActivity 4.55
- FBXO3 (F-box protein 3): biochemical pActivity 6.05
- ALOX15 (arachidonate 15-lipoxygenase): biochemical pActivity 5.6
- MAPT (microtubule associated protein tau): biochemical pActivity 6.0
- KDM4E (lysine demethylase 4E): biochemical pActivity 4.6
